neonatal severe encephalopathy with lactic acidosis and brain abnormalities
Rattus norvegicus, Rat Genome Database disease ontology annotations

A mitochondrial metabolism disease characterized by onset at birth of progressive encephalopathy with little or no psychomotor development and brain abnormalities, including cerebral atrophy, cysts, and white matter abnormalities, associated with increased serum lactate that has material basis in compound heterozygous mutation in the LIPT2 gene on chromosome 11q13.

Identifier: DOID:0070752
Synonyms: lipoyl transferase 2 deficiency; lipoyltransferase 2 deficiency; LIPT2D; LIPT2-related condition; NELABA
Parent terms: is a autosomal recessive disease; is a mitochondrial metabolism disease; is a brain disease
Evidence codes: ISO sequence orthology

Genes annotated directly (1):
- Lipt2 (lipoyl(octanoyl) transferase 2): ISO from OMIM; ISO from ClinVar PMID:25741868
